GSE140581 p65 LPS peaks from GEO
Homo sapiens, Enrichr library Enrichr Users Contributed Lists 2020

Study: GSE140581
Set type: gene lists contributed by users
Resource: https://maayanlab.cloud/Enrichr

Genes (1490):
A2M, AADACL4, ABCB11, ABCC1, ABCC6, ABCC8, ABCG4, ABRA, ACAD10, ACAP1, ACER1, ACER3, ACP5, ACSBG1, ACSM5, ACTL9, ACVR1, ACVR1C, ACY1, ADAM10, ADAMDEC1, ADCK1, ADCY1, ADCY7, ADCY9,
ADGRA2, ADGRE1, ADGRF3, ADGRG5, ADH1A, ADH1B, ADH1C, ADRA1A, ADRA2A, ADRB2, AFAP1L1, AFF1, AFF4, AGBL1, AGO4, AGXT2, AHSP, AK5, AKAP1, AKAP11, AKR1B10, AKR1B15, AKR1C1, AKR1C2, AKR1C3,
AKR1C4, ALDH3B2, ALDH9A1, ALG1, ALG1L2, ALLC, ALOX15, ALOX5AP, ALX1, AMN, AMTN, ANGPTL8, ANK3, ANKLE1, ANKRD24, ANKRD34C, ANKRD50, ANKRD53, ANKRD6, ANKUB1, ANO1, ANP32E, ANTXR2, AOC2, AOC3,
AP1M2, AP3S2, APBB2, APCS, ARAP1, ARHGAP17, ARHGAP18, ARHGAP20, ARHGAP30, ARHGEF10L, ARHGEF11, ARHGEF19, ARL4D, ARL6, ARMC2, ARPC4, ASB16, ASGR1, ASIC5, ASTE1, ATAD1, ATG4C, ATL2, ATOH7, ATP10A,
ATP1A2, ATP1A3, ATP1B3, ATP2C1, ATXN2, ATXN7L3, AVEN, AXDND1, B3GALT1, B3GALT2, B3GLCT, B3GNT8, BABAM1, BACE1, BBC3, BGLAP, BICC1, BIRC2, BIRC3, BIRC6, BLNK, BLOC1S3, BMF, BMP10, BMP6,
BMP8A, BMP8B, BNC1, BNIP2, BORA, BRPF1, BRSK1, BUB1B, C1QL3, C2CD4A, C2CD4B, C5AR2, C8B, CA14, CABP2, CACNB4, CACNG6, CACNG7, CACNG8, CAP1, CAPNS2, CAPRIN1, CARHSP1, CARMIL2, CASP2,
CAV2, CAV3, CBX5, CCAR1, CCDC102A, CCDC138, CCDC174, CCDC175, CCDC179, CCDC182, CCDC190, CCDC38, CCDC43, CCDC6, CCDC61, CCDC68, CCDC97, CCL15, CCL2, CCL23, CCL24, CCL26, CCM2, CCNB2, CCNDBP1,
CCSER1, CD19, CD276, CD2AP, CD300A, CD300E, CD47, CDC14B, CDC14C, CDC20, CDC42BPB, CDC50CP, CDH17, CDH6, CDIPT, CDK2AP2, CDK6, CDKN2D, CDKN3, CDV3, CEACAM1, CEACAM21, CEACAM5, CEACAM6, CEACAM7,
CELA1, CELF6, CEMIP, CENPL, CENPQ, CENPV, CEP164, CEP57, CEP78, CERS3, CES1, CES1P1, CES5A, CFAP126, CFAP161, CFAP47, CFTR, CHAF1A, CHD3, CHIC1, CHORDC1, CHRNA3, CHRNA5, CHSY1, CIDEA,
CIMAP2, CIRSR, CITED4, CLCA1, CLCA3P, CLEC4D, CLK3, CLOCK, CLSTN1, CMKLR1, CNBD1, CNIH1, CNN1, CNR1, CNTROB, COBLL1, COL10A1, COL26A1, COL6A4P1, COL6A4P2, COL9A2, COLGALT2, COMP, COPRS, COPZ1,
COQ10A, COQ2, COQ8B, CORIN, COTL1, COX15, CP, CPNE8, CRABP1, CRABP2, CRCP, CRCT1, CREB3L1, CRHR1, CRISP3, CRLF1, CRNN, CRTC1, CRTC2, CRTC3, CRYBG1, CS, CTAGE1, CTAGE15, CTAGE4,
CTAGE6, CTAGE8, CTAGE9, CTBS, CTDSPL2, CX3CR1, CYCS, CYP2B6, CYP2J2, CYP2U1, CYP3A5, CYP4F11, CYP4F12, CYP4F2, CYTIP, DAB2IP, DAPK2, DCAF8, DCBLD1, DCDC2C, DCLK3, DCST2, DCSTAMP, DCTN2, DCUN1D2,
DCUN1D5, DDAH1, DDI2, DDX11, DDX11L8, DDX12P, DDX19B, DDX50, DENND1A, DERL1, DET1, DEXI, DHX34, DHX36, DHX57, DHX9, DLST, DLX5, DMP1, DMRTC2, DNAH6, DNAJA4, DNAJB4, DNAJC1, DNAJC13,
DNAJC15, DNASE1, DNASE2B, DNM1L, DNM2, DNM3, DNMT1, DNMT3A, DNTT, DOC2GP, DOCK4, DOCK5, DOK6, DOK7, DPEP1, DPF1, DPM3, DPP9, DPPA4, DPY19L4, DRAP1, DSCC1, DUSP13B, DUSP14, DUSP9,
DZIP1L, EAF2, EBP, ECHDC1, ECHDC2, ECM1, EDC3, EEF1AKMT1, EFL1, EFNA1, EFNA3, EGFLAM, EIF2AK4, ELAC2, ELAVL3, ELL2, ELOF1, ELOVL1, EMC7, EMP1, ENOX1, EPHA2, EPHA6, EPM2A, EPS15,
ERAP1, ERICH4, ERICH6B, ESRRB, EVA1B, EVI2B, EXO5, EXOC6B, EXOSC1, EXOSC5, F13A1, F2RL3, FADD, FAM107B, FAM131B, FAM13A, FAM167A, FAM168B, FAM20B, FAM216A, FAM219B, FAM228A, FAM24A, FAM24B, FAM81A,
FAM91A1, FANCF, FAS, FASLG, FAXC, FBF1, FBXL22, FBXO3, FBXO31, FBXO39, FCHO2, FCRLB, FDFT1, FDX1, FEM1C, FGF19, FGFR2, FIGN, FMNL2, FMO1, FMO2, FMO5, FOSB, FOXD4, FOXD4L1,
FOXD4L3, FOXD4L4, FOXD4L5, FOXD4L6, FOXJ2, FOXN1, FOXN3, FOXO3, FOXR1, FPGT-TNNI3K, FREM1, FRK, FRMPD4, FRS2, FSBP, FSIP1, FST, FUS, FXYD2, FXYD6, FXYD6P3, FZD4, G6PC2, GABRR3, GALNT14,
GALNT3, GALP, GANAB, GAREM1, GAS2, GAS2L2, GATB, GBP1, GBP2, GBP3, GCDH, GCFC2, GCM1, GCNT3, GFPT1, GGACT, GHRL, GIP, GIPC2, GJB1, GKN1, GKN2, GLIS1, GLT8D2, GLYATL3,
GLYR1, GNAQ, GNAT3, GNG10, GNL2, GOLM1, GOLPH3, GON4L, GOSR1, GOT1, GP2, GPI, GPR149, GPR176, GPR18, GPR21, GPR84, GPR85, GPRIN3, GRB14, GRIK3, GRM1, GSG1, GSTA1, GSTA2,
GSTA3, GSTA5, GSTP1, GTF2A2, GTF2H2, GTF2H2C, GTF2H2C_2, GTF2I, GTPBP3, GYG1, GYPC, HACD2, HACD4, HBE1, HBS1L, HCN4, HDAC2, HECTD1, HERC6, HIF3A, HIPK1, HIPK4, HIVEP2, HLA-DRB1, HLA-DRB3,
HLA-DRB4, HLA-DRB5, HMOX2, HMX1, HNRNPA1, HNRNPA1L2, HNRNPA1L3, HPCAL1, HPSE, HPSE2, HRNR, HS6ST1, HSD11B2, HSD3B1, HSD3B2, HSH2D, HSPA4, HTR1A, HTR1D, HTR4, IAPP, ICAM4, ICAM5, IDH2, IDNK,
IFI44, IFI44L, IFIT1, IFIT1B, IFNA1, IFNA10, IFNA13, IFNA14, IFNA16, IFNA17, IFNA2, IFNA21, IFNA4, IFNA5, IFNA6, IFNA7, IFNA8, IFNB1, IFNE, IFT25, IFT56, IGF2BP1, IGSF10, IL10RA, IL16,
IL17RE, IL9, ILDR2, IMPG2, INPPL1, INSL5, INTS3, INTS8, IQCF5, IQCF6, IQGAP1, IREB2, IRF2BPL, ISL2, ITGA1, ITGA5, ITIH2, ITPR2, ITSN2, IVL, IZUMO3, JADE2, JAGN1, JAK1, JAML,
JDP2, JPH3, JPT1, KANK2, KANK4, KATNBL1, KBTBD12, KBTBD7, KCNA1, KCNA3, KCNA4, KCNC1, KCNJ3, KCNK16, KCNMA1, KCTD7, KDM4B, KDR, KHDC1, KHDC1L, KIAA0513, KIF27, KIN, KL, KLF13,
KLF2, KLHDC4, KLHL31, KLHL36, KLHL38, KLK15, KLRG2, KMT2A, KMT5B, KMT5C, KPNA1, KPNA7, KPRP, KRR1, KRT20, KRT7, KRT76, KRT83, KRT84, KRTCAP2, L1TD1, LACTB2, LAMTOR4, LCE1B, LCE1C,
LCE1E, LCE3A, LCE3B, LCE3C, LCE3D, LCE3E, LCLAT1, LCP1, LCT, LDLR, LGALS9, LGALS9B, LGALS9C, LHFPL3, LHX4, LHX8, LINC-PINT, LINC01170, LINC02210-CRHR1, LIPC, LIPK, LIX1, LMAN2L, LMNTD1, LMO2,
LMO3, LMO7, LNPEP, LOXL4, LPAR1, LPCAT4, LRBA, LRFN2, LRP6, LRP8, LRRC30, LRRC4, LRRC4C, LRRC71, LRRC72, LRRC75A, LRRC8B, LRRC8C, LRRIQ1, LRRK1, LRRK2, LRRN3, LSAMP, LSM12, LSM14A,
LSM2, LYSMD2, MAB21L2, MAD2L1, MAMDC2, MAN2A2, MAP2K2, MAP3K19, MAP3K2, MAP3K7, MAPKBP1, MAPT, MARK4, MAST4, MATR3, MBD1, MBD3L2, MBD3L2B, MBD3L3, MBD3L4, MBD3L5, MBD6, MBIP, MCF2L, MCM3,
MCM6, MCMDC2, MCOLN2, MCOLN3, MDGA1, ME1, ME2, MED30, MEGF9, MEIS3, MEIS3P1, MEIS3P2, METRNL, METTL21C, MFSD2A, MGAT4C, MGMT, MIA2, MICU1, MIER1, MIGA1, MIR107, MIR129-1, MIR30E, MIR32,
MIR383, MIR488, MIR598, MIR759, MIR761, MIR9-2HG, MLH3, MLLT1, MME, MMP28, MNAT1, MORF4L1, MOS, MPPE1, MRGPRE, MRPL13, MRPL19, MRPL33, MRPL57, MRPS18B, MRPS23, MRPS33, MSANTD3, MSANTD3-TMEFF1, MSI2,
MSL3, MSTO1, MTERF1, MTF2, MTHFS, MTMR11, MTMR12, MUC16, MUC17, MUC19, MUC3A, MUC3B, MUL1, MUSK, MYH10, MYO1H, MYOC, MYOZ2, NAALAD2, NADK2, NANOS1, NAPA, NAPG, NAXE, NCKAP1L,
NDC1, NDRG4, NDUFAF1, NDUFAF6, NDUFB7, NDUFC2, NDUFC2-KCTD14, NDUFS4, NEB, NECAP1, NECTIN1, NEIL2, NEK11, NELL2, NES, NEUROD1, NEUROG1, NFATC2IP, NFE2, NFIC, NFKB1, NFKBIZ, NFYC, NGDN, NHLH1,
NIM1K, NKAIN2, NKPD1, NLGN3, NMRK2, NMU, NOA1, NOC3L, NOCT, NOP10, NOSTRIN, NOXRED1, NPLOC4, NPTN, NPY2R, NR1I2, NR4A1, NR4A2, NRXN1, NRXN3, NT5C1A, NT5C1B, NT5C1B-RDH14, NT5E, NTRK2,
NUBP1, NUMB, NUP85, NXNL2, OAF, OAS3, OCEL1, OGFRL1, OLFM4, OMG, OPALIN, OR10C1, OR10H3, OR10H4, OR10J3, OR10W1, OR1A1, OR1A2, OR1D2, OR1D4, OR1D5, OR1L4, OR1L6, OR2K2, OR2Z1,
OR4C12, OR4D1, OR4D10, OR4D11, OR4D6, OR4K15, OR52A5, OR52E4, OR52E6, OR52E8, OR52I1, OR52I2, OR56B1, OR5D14, OR5K4, OR6C1, OR6C2, OR6C65, OR6C70, OR6C75, OR6C76, OR6S1, OR7A10, OR7A17, OR7G3,
OR9A2, ORAI3, ORM1, ORM2, OSBPL3, OSBPL9, OTOF, OXCT2, OXTR, P3H1, PABPC4, PAPSS1, PAPSS2, PAQR6, PARD6G, PARP11, PARP14, PARP9, PARS2, PAX6, PCCB, PCDH10, PCDHB1, PCDHGC3, PDAP1,
PDCD2L, PDCL2, PDE1B, PDE4DIP, PDIA5, PDILT, PDLIM1, PDZD2, PGLYRP3, PGLYRP4, PHC1, PHF19, PHF6, PHLDB3, PHLPP1, PHYH, PIAS1, PIGM, PIGN, PIGY, PIK3CD, PIP, PIP5K1C, PIRT, PKD2,
PKHD1, PKIB, PKLR, PLA2G5, PLA2R1, PLEKHA7, PLEKHO1, PLIN3, PLIN4, PLOD2, PLPP4, PLPPR2, PLSCR3, PLSCR4, PLSCR5, PLXND1, PMF1, PMF1-BGLAP, PMM2, PNISR, PNMA8A, PNMA8B, PNRC1, PODXL2, POLQ,
PORCN, PPFIA2, PPIB, PPIP5K1, PPP2CA, PPP2R2B, PPP3CA, PPP3CC, PPP5C, PPP6R3, PQBP1, PRC1, PRDM13, PRDM5, PRDM6, PRDX2, PREPL, PRKCE, PRKCG, PRKCSH, PRLR, PRM1, PROK1, PROM1, PROX2,
PRPF39, PRR23A, PRR23B, PRR23C, PRRC2C, PRUNE1, PRX, PSG1, PSG3, PSG4, PSG6, PSG7, PSG8, PSG9, PSMA3, PSMD4, PTCD1, PTGER2, PTGER3, PTRHD1, PVRIG, PXT1, PYGO1, QTGAL, RAB20,
RAB25, RAB30, RAB37, RAB3D, RAB3GAP1, RAB5A, RAB8A, RAD23B, RAD51AP1, RAD54B, RAD9A, RALYL, RANBP3, RANGRF, RASAL2, RASL10B, RAVER2, RBFOX3, RBM24, RBP2, RC3H1, RCBTB1, REC114, REEP2, REG3A,
REG3G, RELB, REPS2, RET, RFFL, RFX2, RGCC, RGS13, RGS21, RGS9BP, RHO, RHOBTB1, RIPPLY2, RLBP1, RLF, RLN1, RLN2, RNASE2, RNASE3, RNASEH2C, RNF111, RNF135, RNF150, RNF40, RNF6,
ROCK2, ROPN1, ROPN1B, ROS1, RP1L1, RPAP1, RPF1, RPH3A, RPL21, RPL36, RPL7, RPP25, RPP25L, RPS27L, RPS6KB2, RPS6KL1, RRAGD, RRP12, RRP9, RSAD1, RSL24D1, RSPH9, RSPRY1, RTF1, RUNX2,
RUVBL1, RUVBL2, RXFP3, S100A10, S100A16, S100A2, S100A7, S100A7A, S100A7P3, S1PR5, SACK1B, SAFB, SAMD13, SAMD4A, SAMD8, SAP130, SAXO4, SBK2, SCAMP5, SCAPER, SCFD1, SCG3, SCGB2A1, SCGB2A2, SCN1A,
SCN2A, SCN7A, SCNN1B, SCYL2, SDHC, SEMA3A, SEMA3E, SEMA4B, SEMA5B, SERGEF, SERPINA7, SERPINC1, SERPINH1, SERTM1, SFTPD, SFXN5, SH2B3, SH2D4B, SHANK1, SHANK2, SHCBP1L, SIAH3, SIK3, SIL1, SIM1,
SLC12A9, SLC13A2, SLC16A13, SLC16A2, SLC17A8, SLC1A3, SLC25A26, SLC25A33, SLC25A38, SLC2A12, SLC30A6, SLC30A8, SLC35F4, SLC35G3, SLC35G4, SLC35G5, SLC35G6, SLC36A3, SLC37A4, SLC38A11, SLC39A5, SLC46A1, SLC71A1, SLC7A10, SLC7A7,
SLC8A3, SLC9D1, SLCO1A2, SLCO5A1, SLFN11, SLFN12, SLFN12L, SLFN13, SLTM, SMAD3, SMAD6, SMAP2, SMC5, SMG5, SMIM17, SMIM24, SMPD1, SMR3B, SMUG1, SNAPIN, SNCAIP, SNN, SNX1, SNX2, SNX22,
SNX27, SOX1, SOX17, SOX7, SP3, SP5, SPACA7, SPAG5, SPATA2L, SPATA31A1, SPATA31A3, SPATA31A5, SPATA31A6, SPATA31A7, SPATA31C1, SPATA31C2, SPATA31E1, SPDYE4, SPEF2, SPIRE2, SPP1, SPPL2A, SPRED1, SPRR1B, SPRR2A,
SPRR2B, SPRR2D, SPRR2E, SPRR2F, SPRR2G, SREK1, SRGAP3, SRI, SRRT, SRSF1, SRSF8, SSPN, SSR2, STAG1, STAM, STAMBPL1, STAP2, STARD3NL, STEAP3, STK33, STMN4, STRC, STRCP1, STX5, SUZ12,
SVIP, SWAP70, SYDE2, SYNM, SYT17, TACSTD2, TAF15, TAF2, TAGLN, TAGLN2, TAOK1, TAS2R16, TBC1D10C, TBC1D15, TBCEL, TBL1X, TBL1Y, TCEA3, TCEAL1, TCF4, TCF7, TDH, TEKT1, TET1, TEX261,
TEX48, TF, TFAP2B, TFAP4, TFDP1, TFDP3, TFEC, TGFB1, TGFBI, TGM5, THAP3, TIE1, TIGD2, TIMM29, TINCR, TIPE3, TKT, TLR7, TM2D3, TM4SF1, TM9SF2, TMCO5A, TMED1, TMED10, TMED3,
TMED7, TMED7-TICAM2, TMEFF1, TMEM102, TMEM132A, TMEM134, TMEM135, TMEM14A, TMEM161A, TMEM165, TMEM177, TMEM182, TMEM186, TMEM190, TMEM198B, TMEM200C, TMEM214, TMEM236, TMEM265, TMEM45A, TMEM65, TMEM86B, TMEM91, TMEM94, TMLHE,
TMTC4, TNFRSF25, TNFSF11, TNFSF13B, TNFSF18, TNNI3K, TNPO1, TNRC6A, TOGARAM2, TOMM70, TOPBP1, TOR1AIP2, TP53BP1, TP53INP1, TPBGL, TPM4, TRAF1, TRAF4, TRANK1, TRAP1, TRAPPC6A, TRAPPC8, TRDMT1, TREX2, TRIM36,
TRIM54, TRIM66, TRIM9, TRPC4, TRPC6, TRPM7, TRPV3, TSACC, TSEN15, TSLIG3B, TSPAN1, TSPAN13, TSPAN3, TSTD3P, TTC5, TTC9C, TTLL3, TTLL7, TUBB4A, TVP23B, TVP23C, TVP23C-CDRT4, TWIST1, TXNRD3, TYK2,
UBA2, UBE2D3, UBE2J1, UBE2Q2, UBE2U, UBE4A, UBN2, UBP1, UBR7, UCP1, UFC1, UGGT1, UPF1, UQCRFS1, UQCRFS1P1, USP10, USP44, USP45, USPL1, UXT, VASN, VDAC2, VGLL2, VPS13C, VPS37C,
VPS45, VRK3, VWA3A, VWA8, VWC2, WDR72, WDR88, WIPF1, XAF1, XKR6, XPNPEP2, XPO1, XPO4, XPR1, XRN1, YBX1, YIPF6, YPEL4, YPEL5, YY1AP1, ZAR1L, ZBTB24, ZBTB37, ZBTB7A, ZC2HC1C,
ZC3H6, ZCCHC10, ZFAND3, ZFPM2, ZFR, ZFYVE1, ZGLP1, ZHX1, ZMAT4, ZMIZ2, ZMPSTE24, ZNF112, ZNF117, ZNF124, ZNF136, ZNF143, ZNF260, ZNF292, ZNF385A, ZNF429, ZNF436, ZNF45, ZNF474, ZNF486, ZNF490,
ZNF493, ZNF506, ZNF518A, ZNF536, ZNF583, ZNF585A, ZNF585B, ZNF595, ZNF600, ZNF629, ZNF653, ZNF667, ZNF668, ZNF670, ZNF679, ZNF687, ZNF689, ZNF708, ZNF709, ZNF716, ZNF718, ZNF722, ZNF726, ZNF728, ZNF729,
ZNF732, ZNF735, ZNF770, ZNF821, ZNF830, ZNF878, ZNF880, ZNF90, ZNHIT1, ZNHIT6, ZRANB3, ZSCAN18, ZSCAN21, ZSCAN30, ZYG11B
